Organism: Mus musculus
Source: TransmiR v3, ChIP-seq

Level 1: binding at a predicted promoter (4):
mmu-mir-138-2 mmu-mir-12191 mmu-mir-101c mmu-mir-6236

Level 2: binding at a promoter supported by high-throughput data (3):
mmu-mir-1306, mmu-mir-3618, mmu-mir-6977

Transcription factor: Zmynd8 (zinc finger, MYND-type containing 8)
